Organism: Homo sapiens
Source: ChEA3 tissue library, osteoblast
Content: genes co-expressed with the factor in samples of this tissue

Co-expressed genes (300):
NHEJ1 ALG10 MESP2 ZNF678 AARS1 SLFN11 KBTBD4 TTI1 NEMP2 VPS35 ZSWIM3 HEATR6 SMYD5 SHMT2 TOP3A FBXO7 ARFGAP2 KAT5 ZNF184 PATZ1 SF3B3 COG4 DLST TAF1B AQR
NMT1 ZNF799 GEMIN5 RHOA RP11-55J15.2 PARS2 USP28 TTC5 CRNKL1 C1orf74 SYS1 POLDIP3 ZNF214 L3MBTL2 PCIF1 ACTR5 GLUD1 INTS7 PLCL2 IPO11 SNX17 EEF1AKMT1 MLH1 DHX8 GEMIN8
PHGDH INTS4 SLFN13 RAB42 FASTKD3 BLOC1S5 PCDHGC4 IGBP1P1 IFT56 MRPS31P4 PTGES3P4 C3orf38 GART MRPS27 FTLP12 CCDC134 ERCC3 USP11 CSGALNACT1 MCMBP CCL8 HCG27 CTD-2124B8.2 HEATR1 RDM1
XRCC5 ASCC1 FAF1 DHX9 RPL4 ENO1 DEFA9P S100A5 FANCC USP5 PRIMPOL GLE1 RP1-199J3.5 NRM ZBTB14 PRPF4 HPSE DDX19B CLYBL LRRC46 RPA1 TGS1 MCTS2 HTRA3 SETMAR
UBR7 THEM6 GTF3C4 GTF3C3 RPS17P11 PKM TRMT5 KDM8 ELP3 TRPC4AP BTC DEFA8P PTDSS1 USP4 SYCE2 CAD RP11-1252D15.1 OR7E11P TUBB4A RP11-1415C14.3 NKAPD1 LEAP2 ACTG1 EEF2K ATG7
SPICE1 TEX10 NUDT13 EIF5 FBXO4 RP11-863K10.4 UNG RP5-874C20.7 MBOAT1 SNRNP40 RP11-145E5.5 XXBAC-BPG181B23.6 CHCHD2P6 JMJD7 OSGEPL1 RPL23AP25 CSTF2T CTCF TINF2 ZNF732 AAR2 DCLRE1A FOXA3 DCHS1 RP11-295D4.7
HSD17B8 TAF1A EIF4A1P10 XPO7 SCML2 DYNLT2 KANSL2 IFT70B IP6K1 CTDSPL2 RP11-553D4.2 EIF4A1 ACOD1 CHRM4 RP11-173M1.5 ASTE1 EFNA1 IPO9 POLD3 GLCE TTLL12 TUBB PYGO2 MTREX ZBTB26
ZNF410 OBI1 EFTUD2 CAPRIN1 PRPF8 PPY PSMD5 EMP1 RNPEP CLPSL2 DUOXA1 NKX2-6 TRIM68 ZW10 NOL10 RASSF10 NUP85 LRRC20 PCID2 INTS9 LSP1 ZSCAN12 SUV39H1 C14orf93 RP11-544M22.13
POT1 ZNF22 SOX7 IL19 DARS2 TSN CDC40 NXT2 PALD1 MMS19 SENP1 NCBP1 ZNF887P DNAAF19 ZNF551 PPIAP21 NONO NCAPD3 CNPPD1 TTC21B EEFSEC AC243790.1 ZDHHC13 XPO5 ASH2L
ITPRIPL1 DEFA11P CYRIA HSPD1P2 ZNF823 KCTD2 RP11-137L10.5 MCM2 RP11-815I9.5 G3BP1 NCOA4 MED20 INTS5 MCM6 GTF3C2 TMTC4 DCAF1 ZNF443 CCL4 GPN1 VPS51 MTHFD1 IMMT TUBA1B ARL2BPP2
INTS14 NUP160 FANCG GEMIN4 SERBP1P6 TTC27 TOPBP1 GPD2 ELF2 RAET1G AC092570.4 NRAS PDE2A ERLIN1 TSPAN11 BRME1 CPNE1 PDE4D CSTF1 BTD NDUFS1 RCL1 ALG8 PPP2R5D IL20
IMPDH2 NUP155 TFIP11 FAM187B2P TMCC3 GFRA3 COX15 IQCH USP51 NEK2P2 KIF24 ZKSCAN4 TUBGCP2 PTPA RP11-404P21.9 ACTR1A SREBF2 RP11-15H20.8 NFYC ATL2 APH1A SMARCD1 CST4 TBCD ANAPC5

Transcription factor: ZNF572 (zinc finger protein 572)
